Organism: Homo sapiens
Source: Harmonizome dataset GO Biological Process Annotations 2025
Set type: biological process
Association: gene-biological process associations from curated gene annotations
Measurement: association by literature curation

Genes (45):
- ACOD1 (aconitate decarboxylase 1)
- ACVR1B (activin A receptor type 1B)
- AKT1 (AKT serine/threonine kinase 1)
- CAMK2D (calcium/calmodulin dependent protein kinase II delta)
- CDK1 (cyclin dependent kinase 1)
- CDK10 (cyclin dependent kinase 10)
- CDK5 (cyclin dependent kinase 5)
- CDK5R1 (cyclin dependent kinase 5 regulatory subunit 1)
- CHEK1 (checkpoint kinase 1)
- CSNK2B (casein kinase 2 beta)
- DYRK1A (dual specificity tyrosine phosphorylation regulated kinase 1A)
- GALNT1 (polypeptide N-acetylgalactosaminyltransferase 1)
- GALNT11 (polypeptide N-acetylgalactosaminyltransferase 11)
- GALNT15 (polypeptide N-acetylgalactosaminyltransferase 15)
- GALNT17 (polypeptide N-acetylgalactosaminyltransferase 17)
- GALNT2 (polypeptide N-acetylgalactosaminyltransferase 2)
- GALNT3 (polypeptide N-acetylgalactosaminyltransferase 3)
- GALNT6 (polypeptide N-acetylgalactosaminyltransferase 6)
- GALNTL6 (polypeptide N-acetylgalactosaminyltransferase like 6)
- GDNF (glial cell derived neurotrophic factor)
- HIPK2 (homeodomain interacting protein kinase 2)
- HIPK3 (homeodomain interacting protein kinase 3)
- LMTK2 (lemur tail kinase 2)
- LRRK2 (leucine rich repeat kinase 2)
- MAP3K10 (mitogen-activated protein kinase kinase kinase 10)
- MAPK1 (mitogen-activated protein kinase 1)
- MAPK8 (mitogen-activated protein kinase 8)
- MYLK2 (myosin light chain kinase 2)
- NLK (nemo like kinase)
- OXSR1 (oxidative stress responsive kinase 1)
- PDPK1 (3-phosphoinositide dependent protein kinase 1)
- POC1B-GALNT4 (POC1B-GALNT4 readthrough)
- PRKCA (protein kinase C alpha)
- PRKCD (protein kinase C delta)
- PRKD1 (protein kinase D1)
- PRKD2 (protein kinase D2)
- PRKDC (protein kinase, DNA-activated, catalytic subunit)
- STK11 (serine/threonine kinase 11)
- STK39 (serine/threonine kinase 39)
- TAF1 (TATA-box binding protein associated factor 1)
- TBK1 (TANK binding kinase 1)
- TNKS (tankyrase)
- TTBK1 (tau tubulin kinase 1)
- WNK1 (WNK lysine deficient protein kinase 1)
- WNK3 (WNK lysine deficient protein kinase 3)

Gene set: peptidyl-threonine modification
The modification of peptidyl-threonine. (Gene Ontology, GO_0018210)
Link: http://amigo.geneontology.org/amigo/term/GO:0018210
